Plagl2 (pleiomorphic adenoma gene-like 2)
Mus musculus, TFLink, small- and large-scale evidence

Targets (3):
- Igf2 (insulin-like growth factor 2)
- Mpl (Mpl proto-oncogene, thrombopoietin receptor)
- Sftpc (surfactant associated protein C)
